cytochrome complex
Mus musculus, Gene Ontology annotations

A protein complex in which at least one of the proteins is a cytochrome, i.e. a heme-containing protein involved in catalysis of redox reactions.

Identifier: GO:0070069
Parent terms: is a catalytic complex
Child terms with annotated genes: respiratory chain complex III (10); respiratory chain complex IV (22)
Aspect: cellular component
Evidence codes: IEA electronic annotation; ISO sequence orthology

Genes annotated directly (3):
- Cox10 (heme A:farnesyltransferase cytochrome c oxidase assembly factor 10): part of, IEA; ISO
- Cox15 (cytochrome c oxidase assembly protein 15): is active in, IEA; ISO
- Ugt1a1 (UDP glucuronosyltransferase 1 family, polypeptide A1): part of, ISO

Further genes annotated to more specific terms (32):
Cox4i1 Cox4i2 Cox5a Cox5b Cox6a1 Cox6a2 Cox6b1 Cox6b2 Cox6c Cox7a1 Cox7a2 Cox7a2l Cox7b Cox7b2 Cox7c Cox8a Cox8b Cox8c Coxfa4 Cyc1 mt-Co1 mt-Co2 mt-Co3 mt-Cytb Uqcr10
Uqcr11 Uqcrb Uqcrc1 Uqcrc2 Uqcrfs1 Uqcrh Uqcrq
